Transcription factor: GLIS3 (GLIS family zinc finger 3)
Species: Homo sapiens
Database: TFLink, small-scale evidence

Targets (1):
- INS (insulin): chromatin immunoprecipitation assay, inferred by curator [GTRD, TRRUST]; PMID 23856252, 29087512, 27924024
